Relations of Homo sapiens RNF43 in curated interaction databases, through Pathway Commons

RNF43 interacts with ABLIM1 (BioGRID) [PMID 34702444]; ABRAXAS2 (BioGRID) [PMID 35676246]; ACBD3 (BioGRID) [PMID 34702444]; AHCTF1 (BioGRID) [PMID 34702444]; AHNAK2 (BioGRID) [PMID 34702444]; AKAP8 (BioGRID) [PMID 35676246]; AKAP8L (IntAct/BioGRID) [PMID 18313049, 35676246]; ALDH3A2 (BioGRID) [PMID 34702444]; ALG13 (BioGRID) [PMID 35676246]; ALMS1 (BioGRID) [PMID 34702444]; AMOT (BioGRID) [PMID 34702444]; ANK3 (BioGRID) [PMID 34702444]; ANKLE2 (BioGRID) [PMID 34702444]; ANKRD13A (BioGRID) [PMID 35676246]; ANKRD26 (BioGRID) [PMID 34702444]; ANKS1A (BioGRID) [PMID 34702444]; AP3D1 (BioGRID) [PMID 34702444]; AP4E1 (BioGRID) [PMID 34702444]; APBA2 (BioGRID) [PMID 34702444]; APBB1 (BioGRID) [PMID 34702444]; APC (BioGRID) [PMID 32965059, 34702444]; ARFGAP1 (BioGRID) [PMID 34702444]; ARFGAP3 (BioGRID) [PMID 34702444]; ARHGAP21 (BioGRID) [PMID 34702444]; ARHGAP32 (BioGRID) [PMID 34702444].
RNF43 interacts with ARID1A (BioGRID) [PMID 34702444]; ASNSD1 (BioGRID) [PMID 35676246]; ATAD3A (BioGRID) [PMID 35676246]; ATAD3B (BioGRID) [PMID 35676246]; ATP2B3 (BioGRID) [PMID 34702444]; ATXN2 (BioGRID) [PMID 34702444]; AXIN1 (BioGRID) [PMID 32965059, 34702444]; BAG2 (BioGRID) [PMID 35676246]; BAG3 (BioGRID) [PMID 35676246]; BAG4 (BioGRID) [PMID 35676246]; BAG5 (BioGRID) [PMID 35676246]; BRAF (BioGRID) [PMID 34702444]; BZW1 (BioGRID) [PMID 35676246]; C1QBP (BioGRID) [PMID 35676246]; C6orf132 (BioGRID) [PMID 34702444]; CAMLG (BioGRID) [PMID 34702444]; CAMSAP1 (BioGRID) [PMID 34702444]; CANX (BioGRID) [PMID 34702444]; CARM1 (BioGRID) [PMID 35676246]; CASKIN2 (BioGRID) [PMID 34702444]; CCDC77 (BioGRID) [PMID 34702444]; CCDC85C (BioGRID) [PMID 34702444]; CCDC88A (BioGRID) [PMID 34702444]; CCSER2 (BioGRID) [PMID 34702444]; CDCA3 (BioGRID) [PMID 34702444].
RNF43 interacts with CDH1 (BioGRID) [PMID 31286874]; CDK1 (BioGRID) [PMID 34702444]; CDKAL1 (BioGRID) [PMID 34702444]; CEP135 (BioGRID) [PMID 35676246]; CEP55 (BioGRID) [PMID 34702444]; CHD5 (BioGRID) [PMID 35676246]; CKAP5 (BioGRID) [PMID 34702444]; CLINT1 (BioGRID) [PMID 35676246]; CNOT1 (BioGRID) [PMID 34702444]; COIL (BioGRID) [PMID 35676246]; CPD (BioGRID) [PMID 34702444]; CPEB4 (BioGRID) [PMID 34702444]; CRYBG3 (BioGRID) [PMID 34702444]; CSNK1A1 (BioGRID) [PMID 32965059, 34702444]; CSNK1E (IntAct/BioGRID) [PMID 28514442, 32965059, 33961781, 34702444]; CSNK2A1 (IntAct/BioGRID) [PMID 28514442, 33961781]; CSTPP1 (BioGRID) [PMID 34702444]; CTNND1 (BioGRID) [PMID 34702444]; DDX17 (BioGRID) [PMID 35676246]; DDX27 (BioGRID) [PMID 35676246]; DDX5 (BioGRID) [PMID 34702444, 35676246]; DDX50 (BioGRID) [PMID 35676246]; DHX36 (BioGRID) [PMID 35676246]; DLG5 (BioGRID) [PMID 34702444]; DNAJA1 (BioGRID) [PMID 35676246].
RNF43 interacts with DNAJB1 (BioGRID) [PMID 35676246]; DNAJB12 (BioGRID) [PMID 35676246]; DNAJB2 (BioGRID) [PMID 35676246]; DNAJB4 (BioGRID) [PMID 35676246]; DNAJC21 (BioGRID) [PMID 35676246]; DNAJC7 (BioGRID) [PMID 35676246]; DNM2 (BioGRID) [PMID 35676246]; DNMBP (BioGRID) [PMID 34702444]; DVL1 (BioGRID) [PMID 32965059, 34702444]; DVL2 (BioGRID) [PMID 25825523, 25891077, 32103169, 32965059, 34702444, 35676246]; DVL3 (BioGRID) [PMID 32965059, 34702444]; EFR3B (BioGRID) [PMID 34702444]; EHBP1 (BioGRID) [PMID 34702444]; EIF2S1 (BioGRID) [PMID 35676246]; EIF4ENIF1 (BioGRID) [PMID 34702444]; ELAVL1 (BioGRID) [PMID 35676246]; EMD (BioGRID) [PMID 34702444, 35676246]; ENPEP (BioGRID) [PMID 33961781]; EPB41L4B (BioGRID) [PMID 34702444]; EPB41L5 (BioGRID) [PMID 34702444]; EPHA2 (BioGRID) [PMID 34702444]; ERBIN (BioGRID) [PMID 34702444]; ESYT1 (BioGRID) [PMID 34702444]; EXD2 (BioGRID) [PMID 35676246]; EXOC4 (BioGRID) [PMID 34702444].
RNF43 interacts with EXPH5 (BioGRID) [PMID 34702444]; FAAP20 (BioGRID) [PMID 34702444]; FAF1 (BioGRID) [PMID 35676246]; FAM135A (BioGRID) [PMID 34702444]; FAM171B (BioGRID) [PMID 34702444]; FAM193A (BioGRID) [PMID 34702444]; FAM83B (BioGRID) [PMID 34702444]; FAU (BioGRID) [PMID 35676246]; FIP1L1 (BioGRID) [PMID 34702444, 35676246]; FRS2 (BioGRID) [PMID 34702444]; FUBP3 (BioGRID) [PMID 34702444]; FXR2 (BioGRID) [PMID 35676246]; FZD5 (BioGRID) [PMID 25825523, 35487932]; FZD8 (BioGRID) [PMID 31286874]; G3BP1 (BioGRID) [PMID 34702444]; GAPVD1 (BioGRID) [PMID 34702444]; GCN1 (BioGRID) [PMID 34702444]; GGA3 (BioGRID) [PMID 34702444]; GIGYF1 (BioGRID) [PMID 34702444]; GIGYF2 (BioGRID) [PMID 34702444]; GLI3 (BioGRID) [PMID 34702444]; GOLGA2 (BioGRID) [PMID 34702444]; GOLGA5 (BioGRID) [PMID 34702444]; GOLGB1 (BioGRID) [PMID 34702444]; GORASP2 (BioGRID) [PMID 34702444].
RNF43 interacts with GRB2 (BioGRID) [PMID 35676246]; GSK3B (BioGRID) [PMID 32965059]; GTF2A1 (BioGRID) [PMID 34702444]; H2AX (BioGRID) [PMID 33188943]; HACD3 (BioGRID) [PMID 35676246]; HAT1 (BioGRID) [PMID 35676246]; HAUS6 (BioGRID) [PMID 34702444]; HECW1 (BioGRID) [PMID 21108931]; HELZ (BioGRID) [PMID 34702444]; HGS (BioGRID) [PMID 34702444]; HNRNPA1 (BioGRID) [PMID 34702444]; HNRNPA2B1 (BioGRID) [PMID 34702444]; HNRNPA3 (BioGRID) [PMID 34702444]; HNRNPF (BioGRID) [PMID 35676246]; HNRNPH1 (BioGRID) [PMID 35676246]; HNRNPH2 (BioGRID) [PMID 35676246]; HNRNPK (BioGRID) [PMID 35676246]; HNRNPL (BioGRID) [PMID 35676246]; HNRNPM (BioGRID) [PMID 34702444]; HSP90B1 (BioGRID) [PMID 34702444]; HSPA1A (BioGRID) [PMID 35676246]; HSPA1B (BioGRID) [PMID 35676246]; HSPA1L (BioGRID) [PMID 35676246]; HSPA2 (BioGRID) [PMID 35676246]; HSPA4 (BioGRID) [PMID 35676246].
RNF43 interacts with HSPA4L (BioGRID) [PMID 35676246]; HSPA5 (BioGRID) [PMID 34702444]; HSPA6 (BioGRID) [PMID 35676246]; HSPA7 (BioGRID) [PMID 35676246]; HSPA8 (BioGRID) [PMID 35676246]; HSPA9 (BioGRID) [PMID 35676246]; HSPH1 (BioGRID) [PMID 35676246]; HYOU1 (BioGRID) [PMID 34702444]; ILF3 (BioGRID) [PMID 35676246]; IRAK1 (BioGRID) [PMID 34702444]; IRS4 (BioGRID) [PMID 34702444, 35676246]; ITSN1 (BioGRID) [PMID 34702444]; JMJD1C (BioGRID) [PMID 34702444]; KCNB2 (BioGRID) [PMID 34702444]; KDM5B (BioGRID) [PMID 19336002]; KHDRBS1 (BioGRID) [PMID 34702444, 35676246]; KHNYN (BioGRID) [PMID 34702444]; KIAA1217 (BioGRID) [PMID 34702444]; KIAA1549 (BioGRID) [PMID 34702444]; KIAA1671 (BioGRID) [PMID 34702444]; KIDINS220 (BioGRID) [PMID 34702444]; KIRREL1 (BioGRID) [PMID 34702444]; KPNB1 (BioGRID) [PMID 35676246]; LARP1 (BioGRID) [PMID 35676246]; LARP4 (BioGRID) [PMID 35676246].
RNF43 interacts with LARP4B (BioGRID) [PMID 35676246]; LATS2 (BioGRID) [PMID 34702444]; LBR (BioGRID) [PMID 34702444, 35676246]; LEMD3 (BioGRID) [PMID 34702444]; LENG8 (BioGRID) [PMID 34702444]; LIMD1 (BioGRID) [PMID 34702444]; LMBR1L (BioGRID) [PMID 31073040]; LPP (BioGRID) [PMID 34702444]; LRBA (BioGRID) [PMID 34702444]; LRRC7 (BioGRID) [PMID 34702444]; LZTS2 (BioGRID) [PMID 34702444]; MACF1 (BioGRID) [PMID 34702444]; MACO1 (BioGRID) [PMID 34702444]; MAGED1 (BioGRID) [PMID 34702444]; MAGT1 (BioGRID) [PMID 35676246]; MAP4K4 (BioGRID) [PMID 34702444]; MAP7D3 (BioGRID) [PMID 34702444]; MATR3 (BioGRID) [PMID 34702444, 35676246]; MEIOC (BioGRID) [PMID 34702444]; MIA3 (BioGRID) [PMID 34702444]; MIS18BP1 (BioGRID) [PMID 34702444]; MKI67 (BioGRID) [PMID 34702444]; MKRN2 (BioGRID) [PMID 35676246]; MOV10 (BioGRID) [PMID 35676246]; MTDH (BioGRID) [PMID 34702444].
RNF43 interacts with MTHFS (BioGRID) [PMID 34702444]; MTMR6 (BioGRID) [PMID 34702444]; MTR (BioGRID) [PMID 35676246]; MYADM (IntAct/BioGRID) [PMID 28514442, 33961781]; MYO6 (BioGRID) [PMID 34702444]; N4BP1 (BioGRID) [PMID 34702444]; NAP1L1 (BioGRID) [PMID 34702444]; NAP1L4 (BioGRID) [PMID 34702444]; NBR1 (BioGRID) [PMID 34702444]; NDC1 (BioGRID) [PMID 34702444]; NDUFA5 (BioGRID) [PMID 35676246]; NDUFS2 (BioGRID) [PMID 35676246]; NDUFS3 (BioGRID) [PMID 35676246]; NEDD1 (BioGRID) [PMID 34702444]; NFX1 (BioGRID) [PMID 34702444]; NFXL1 (BioGRID) [PMID 35676246]; NHS (BioGRID) [PMID 34702444]; NHSL3 (BioGRID) [PMID 34702444]; NKD2 (BioGRID) [PMID 34702444]; NONO (IntAct/BioGRID) [PMID 18655028]; NUDCD2 (BioGRID) [PMID 32665550]; NUDT21 (BioGRID) [PMID 34702444, 35676246]; NUFIP2 (BioGRID) [PMID 34702444]; NUMB (BioGRID) [PMID 34702444]; NUP107 (BioGRID) [PMID 34702444, 35676246].
RNF43 interacts with NUP133 (BioGRID) [PMID 34702444]; NUP153 (BioGRID) [PMID 34702444]; NUP155 (BioGRID) [PMID 34702444]; NUP160 (BioGRID) [PMID 35676246]; NUP188 (BioGRID) [PMID 35676246]; NUP42 (BioGRID) [PMID 34702444]; NUP98 (BioGRID) [PMID 35676246]; OBSCN (BioGRID) [PMID 35676246]; OCLN (BioGRID) [PMID 34702444]; P4HB (BioGRID) [PMID 34702444]; PABPC4 (BioGRID) [PMID 35676246]; PABPC4L (BioGRID) [PMID 35676246]; PAIP1 (BioGRID) [PMID 35676246]; PARD3 (BioGRID) [PMID 34702444]; PCBP1 (BioGRID) [PMID 35676246]; PCBP2 (BioGRID) [PMID 35676246]; PDE3B (BioGRID) [PMID 34702444]; PDIA3 (BioGRID) [PMID 34702444]; PDIA6 (BioGRID) [PMID 34702444]; PDLIM7 (BioGRID) [PMID 34702444]; PDZD4 (BioGRID) [PMID 34702444]; PEAK1 (BioGRID) [PMID 34702444]; PFDN6 (BioGRID) [PMID 35676246]; PICALM (BioGRID) [PMID 34702444]; PIH1D1 (BioGRID) [PMID 35676246].
RNF43 interacts with PIK3R1 (BioGRID) [PMID 35676246]; PKHD1 (BioGRID) [PMID 34702444]; PLEKHA1 (BioGRID) [PMID 34702444]; PLEKHA5 (BioGRID) [PMID 34702444]; PLEKHA7 (BioGRID) [PMID 34702444]; PLSCR3 (BioGRID) [PMID 34702444]; PNN (BioGRID) [PMID 34702444]; POLR2B (BioGRID) [PMID 35676246]; POM121 (BioGRID) [PMID 34702444]; POM121C (BioGRID) [PMID 34702444]; PPL (BioGRID) [PMID 35676246]; PPP1R13B (BioGRID) [PMID 34702444]; PPP6C (BioGRID) [PMID 35676246]; PPP6R3 (BioGRID) [PMID 35676246]; PRDX4 (BioGRID) [PMID 34702444]; PRMT5 (BioGRID) [PMID 35676246]; PRRC2B (BioGRID) [PMID 34702444]; PSMA1 (BioGRID) [PMID 35676246]; PSMC4 (BioGRID) [PMID 35676246]; PSMD13 (BioGRID) [PMID 35676246]; PSMD2 (BioGRID) [PMID 35676246]; PSMD4 (BioGRID) [PMID 35676246]; PTBP1 (BioGRID) [PMID 35676246]; PTDSS1 (BioGRID) [PMID 35676246]; PTPN13 (BioGRID) [PMID 34702444].
RNF43 interacts with PTPN14 (BioGRID) [PMID 34702444]; PURA (BioGRID) [PMID 35676246]; QKI (BioGRID) [PMID 35676246]; R3HDM1 (BioGRID) [PMID 34702444]; RAB11FIP5 (BioGRID) [PMID 34702444]; RABL3 (BioGRID) [PMID 34702444]; RABL6 (BioGRID) [PMID 34702444]; RADX (BioGRID) [PMID 34702444]; RANBP2 (BioGRID) [PMID 34702444]; RASA1 (BioGRID) [PMID 35676246]; RASAL2 (BioGRID) [PMID 34702444]; RBM10 (BioGRID) [PMID 34702444]; RBM14 (BioGRID) [PMID 34702444]; RBM33 (BioGRID) [PMID 34702444]; RBM4 (BioGRID) [PMID 35676246]; RBMS2 (BioGRID) [PMID 35676246]; RNF126 (BioGRID) [PMID 35676246]; ROR1 (BioGRID) [PMID 34702444]; ROR2 (BioGRID) [PMID 34702444]; RPS7 (BioGRID) [PMID 34702444]; RSPO1 (BioGRID) [PMID 23756651, 25825523]; RSPO2 (BioGRID) [PMID 29769720]; RUVBL1 (BioGRID) [PMID 35676246]; RUVBL2 (BioGRID) [PMID 35676246]; SCRIB (BioGRID) [PMID 34702444].
RNF43 interacts with SEC13 (BioGRID) [PMID 35676246]; SEC16A (BioGRID) [PMID 34702444, 35676246]; SEC23IP (BioGRID) [PMID 34702444]; SEC24A (BioGRID) [PMID 34702444]; SEC24B (BioGRID) [PMID 34702444]; SECISBP2 (BioGRID) [PMID 34702444]; SENP2 (BioGRID) [PMID 34702444]; SEPTIN9 (BioGRID) [PMID 34702444]; SERPINH1 (BioGRID) [PMID 34702444]; SFPQ (IntAct/BioGRID) [PMID 18655028]; SGTA (BioGRID) [PMID 35676246]; SH3GL1 (BioGRID) [PMID 34702444]; SH3GL3 (BioGRID) [PMID 34702444]; SH3RF1 (BioGRID) [PMID 34702444]; SIN3B (BioGRID) [PMID 34702444]; SIPA1L2 (BioGRID) [PMID 34702444]; SLC12A2 (BioGRID) [PMID 34702444]; SMG7 (BioGRID) [PMID 34702444]; SMPD4 (BioGRID) [PMID 34702444]; SNAP23 (BioGRID) [PMID 34702444]; SNRPC (BioGRID) [PMID 34702444]; SNRPE (BioGRID) [PMID 34702444]; SQSTM1 (BioGRID) [PMID 34702444]; SRSF3 (BioGRID) [PMID 35676246]; SRSF9 (BioGRID) [PMID 35676246].
RNF43 interacts with ST13P5 (BioGRID) [PMID 35676246]; STAM (BioGRID) [PMID 34702444]; STBD1 (BioGRID) [PMID 34702444]; STIM2 (BioGRID) [PMID 34702444]; STIP1 (BioGRID) [PMID 35676246]; STK3 (BioGRID) [PMID 35676246]; STK38 (BioGRID) [PMID 34702444]; STOM (BioGRID) [PMID 34702444]; STOX2 (BioGRID) [PMID 34702444]; STUB1 (BioGRID) [PMID 35676246]; SUGP2 (BioGRID) [PMID 35676246]; SUMO2 (BioGRID) [PMID 34702444]; SVIL (BioGRID) [PMID 34702444]; SYAP1 (BioGRID) [PMID 34702444]; SYNM (BioGRID) [PMID 34702444]; TAB2 (BioGRID) [PMID 34702444]; TAB3 (BioGRID) [PMID 34702444]; TACC1 (BioGRID) [PMID 34702444]; TANC1 (BioGRID) [PMID 34702444]; TBC1D22B (BioGRID) [PMID 34702444]; TBC1D31 (BioGRID) [PMID 34702444]; TCERG1 (BioGRID) [PMID 34702444]; TCF20 (BioGRID) [PMID 34702444]; TCF7L2 (BioGRID) [PMID 26350900, 32103169]; TDO2 (BioGRID) [PMID 34702444].
RNF43 interacts with TENM1 (BioGRID) [PMID 34702444]; TES (BioGRID) [PMID 34702444]; TJP1 (BioGRID) [PMID 34702444]; TMED10 (BioGRID) [PMID 35676246]; TMEM131 (BioGRID) [PMID 34702444]; TMEM131L (BioGRID) [PMID 34702444]; TMEM201 (BioGRID) [PMID 34702444]; TMEM205 (BioGRID) [PMID 35676246]; TMEM209 (BioGRID) [PMID 34702444]; TNPO1 (BioGRID) [PMID 35676246]; TNRC6A (BioGRID) [PMID 34702444]; TNRC6B (BioGRID) [PMID 34702444]; TOP3B (BioGRID) [PMID 35748872]; TOR1AIP1 (BioGRID) [PMID 34702444]; TP53 (BioGRID) [PMID 21108931]; TP53BP2 (BioGRID) [PMID 34702444]; TRIM13 (BioGRID) [PMID 34702444]; TRIM24 (BioGRID) [PMID 31753913]; TRIM9 (BioGRID) [PMID 34702444]; TRIP11 (BioGRID) [PMID 34702444]; TRIP6 (BioGRID) [PMID 34702444]; TTC28 (BioGRID) [PMID 34702444]; TTK (BioGRID) [PMID 34702444]; TTN (BioGRID) [PMID 34702444]; TUBA1B (BioGRID) [PMID 35676246].
RNF43 interacts with TUBA1C (BioGRID) [PMID 35676246]; TUBA4A (BioGRID) [PMID 35676246]; TUBB (BioGRID) [PMID 35676246]; TUBB2A (BioGRID) [PMID 35676246]; TUBB2B (BioGRID) [PMID 35676246]; TUBB4A (BioGRID) [PMID 35676246]; TUBB4B (BioGRID) [PMID 35676246]; TUBB6 (BioGRID) [PMID 35676246]; U2AF1 (BioGRID) [PMID 35676246]; U2AF2 (BioGRID) [PMID 35676246]; UBAP1 (BioGRID) [PMID 35676246]; UBB (IntAct) [PMID 18313049]; UBE2D1 (IntAct/BioGRID) [PMID 19690564]; UBE2D2 (IntAct/BioGRID) [PMID 18313049, 19690564]; UBE2D3 (IntAct/BioGRID) [PMID 18313049, 19690564]; UBE2D4 (IntAct/BioGRID) [PMID 19690564]; UBE2E1 (IntAct/BioGRID) [PMID 19690564]; UBE2E3 (IntAct/BioGRID) [PMID 19690564]; UBE2N (IntAct/BioGRID) [PMID 19690564]; UBE2O (BioGRID) [PMID 34702444]; UBL4A (BioGRID) [PMID 35676246]; UBR5 (BioGRID) [PMID 35676246]; UBXN1 (BioGRID) [PMID 35676246]; UBXN4 (BioGRID) [PMID 34702444]; UFD1 (BioGRID) [PMID 34702444].
RNF43 interacts with UNC45A (BioGRID) [PMID 34702444]; URI1 (BioGRID) [PMID 35676246]; USP15 (BioGRID) [PMID 35676246]; USP42 (BioGRID) [PMID 33786993]; USP54 (BioGRID) [PMID 34702444]; USP6NL (BioGRID) [PMID 34702444]; UTRN (BioGRID) [PMID 34702444]; VAMP8 (BioGRID) [PMID 34702444]; VANGL1 (BioGRID) [PMID 34702444]; VANGL2 (BioGRID) [PMID 34702444]; VCPIP1 (BioGRID) [PMID 34702444]; VDAC2 (BioGRID) [PMID 35676246]; VIM (BioGRID) [PMID 34702444]; VPS13B (BioGRID) [PMID 34702444]; WDR6 (BioGRID) [PMID 35676246]; XRN1 (BioGRID) [PMID 34702444]; YBX3 (BioGRID) [PMID 35676246]; YME1L1 (BioGRID) [PMID 35676246]; YTHDC2 (BioGRID) [PMID 34702444, 35676246]; YWHAB (BioGRID) [PMID 35676246]; YWHAE (BioGRID) [PMID 34702444]; YWHAQ (BioGRID) [PMID 35676246]; ZC3HAV1 (BioGRID) [PMID 34702444]; ZDHHC5 (BioGRID) [PMID 34702444]; ZDHHC8 (BioGRID) [PMID 34702444].
RNF43 interacts with ZFYVE16 (BioGRID) [PMID 34702444]; ZNF318 (BioGRID) [PMID 34702444]; ZNF638 (BioGRID) [PMID 34702444].
RNF43 is in a complex with LGR5 (CORUM) [PMID 23756651]; RSPO1 (CORUM) [PMID 23756651].